Endoderm cells, Epiblast stem cells
Mus musculus, singleCellBase

Subtypes: E4.5 primitive endoderm; E5.5-6.5 visceral endoderm
Papers: A single cell transcriptional portrait of embryoid body differentiation and comparison to progenitors of the developing embryo
Tissue: Epiblast stem cells

Markers, PMID 30118958 (10):
Cemip, Cyp4f14, Gask1b, Gm13270, Hnf1b, Htra1, Lama1, Shtn1, Sox7, Tfec

Markers, PMID 30118958 (10):
Ang Tmprss2 Gm10680 Rnase4 F5 Apob AC153547.1 Cllc6 Apoa4 Fgb

Markers, PMID 30118958 (2):
Foxa2, Cer1
